Phenotype: eye opacity
Species: Mus musculus
Database: Mouse Genome Informatics, Mammalian Phenotype annotations of single-gene genotypes
Description: changes in the eye grossly observed as a milky or cloudy appearance that may be progressive and persistent throughout life
Identifier: MP:0009859
Synonyms: cloudy eyes; eyeball opacity
Parent terms: is a abnormal eye morphology

Genes whose perturbation gives this phenotype (10):
- Adam17 (a disintegrin and metallopeptidase domain 17): Adam17<tm1.1Srj>/Adam17<tm1.1Srj> PMID:20603312
- Asxl1 (ASXL transcriptional regulator 1): Asxl1<tm1a(EUCOMM)Wtsi>/Asxl1<+> PMID:23870131
- Cdk5rap2 (CDK5 regulatory subunit associated protein 2): Cdk5rap2<an>/Cdk5rap2<an>
- Eo (eye opacity): Eo/Eo<+>
- Foxc2 (forkhead box C2): Foxc2<tm1Miu>/Foxc2<+> PMID:12719382
- Gsdma3 (gasdermin A3): Gsdma3<M2Btlr>/Gsdma3<M2Btlr>
- Pax6 (paired box 6): Pax6<3Neu>/Pax6<+> PMID:19474196
- Pdgfrb (platelet derived growth factor receptor, beta polypeptide): Pdgfrb<tm1Sor>/Pdgfrb<tm8Sor> PMID:14624252; Pdgfrb<tm1Sor>/Pdgfrb<tm9Sor> PMID:14624252
- Rad23b (RAD23 homolog B, nucleotide excision repair protein): Rad23b<tm1Gvh>/Rad23b<tm1Gvh> PMID:11809813
- Spns2 (SPNS lysolipid transporter 2, sphingosine-1-phosphate): Spns2<tm1a(KOMP)Wtsi>/Spns2<tm1a(KOMP)Wtsi> PMID:22664872
